# Endo-epithelial cell

Organism: Homo sapiens
Source: miEAA, Published cell specific mature

microRNAs (12):
hsa-miR-200c-3p, hsa-miR-183-5p, hsa-miR-6807-3p, hsa-miR-4640-3p, hsa-miR-210-3p, hsa-miR-203a-3p, hsa-miR-429, hsa-miR-200a-3p, hsa-miR-141-3p, hsa-miR-33b-5p, hsa-miR-5092, hsa-miR-6887-3p
